Organism: Homo sapiens
Source: Rat Genome Database disease ontology annotations
Evidence codes: IAGP association of genotype and phenotype

Genes annotated directly (1):
- PERCC1 (proline and glutamate rich with coiled coil 1): IAGP from ClinVar; IAGP from OMIM; IAGP from ClinVar PMID:25741868

Disease: Diarrhea 11
Identifier: DOID:9002198
Synonyms: congenital malabsorptive diarrhea 11; DIAR11; IDIS; intractable diarrhea of infancy syndrome
Parent terms: is a Infantile Diarrhea
